Organism: Homo sapiens
Source: miEAA, miRPathDB GO Biological process mature

microRNAs (1):
- hsa-miR-16-5p

microRNA set: tRNA transcription by RNA polymerase III
